dihydroorotate dehydrogenase activity
Escherichia coli K-12, Gene Ontology annotations

Catalysis of the reaction: (S)-dihydroorotate + A = AH(2) + orotate.

Identifier: GO:0004152
Parent terms: is a oxidoreductase activity, acting on the CH-CH group of donors
Child terms with annotated genes: dihydroorotate dehydrogenase (quinone) activity (1)
Aspect: molecular function
Evidence codes: IBA biological aspect of ancestor; IDA direct assay; IEA electronic annotation

Genes annotated directly (1):
- pyrD (dihydroorotate dehydrogenase, type 2): enables, IDA PMID:10074342; IEA; IBA
